Organism: Aspergillus nidulans FGSC A4
Source: Gene Ontology annotations
Aspect: molecular function
Evidence codes: IBA biological aspect of ancestor; IEA electronic annotation

Genes annotated directly (2):
- ANIA_01614 (class I SAM-dependent methyltransferase): enables, IBA
- erg6: enables, IBA; IEA

GO term: sterol 24-C-methyltransferase activity
Catalysis of the reaction: S-adenosyl-L-methionine + zymosterol = fecosterol + H+ + S-adenosyl-L-homocysteine.
Identifier: GO:0003838
Synonyms: delta(24)-sterol C-methyltransferase activity; sterol 24C methyltransferase activity
Parent terms: is a C-methyltransferase activity; is a S-adenosylmethionine-dependent methyltransferase activity
